2022-09-02 00:00:00
Homo sapiens, miEAA, miRTarBase mature

microRNAs (64):
- hsa-miR-106a-5p
- hsa-miR-106b-5p
- hsa-miR-124-3p
- hsa-miR-1321
- hsa-miR-140-5p
- hsa-miR-143-5p
- hsa-miR-15a-5p
- hsa-miR-15b-5p
- hsa-miR-16-5p
- hsa-miR-17-5p
- hsa-miR-181a-5p
- hsa-miR-181b-5p
- hsa-miR-181c-5p
- hsa-miR-181d-5p
- hsa-miR-195-5p
- hsa-miR-203b-5p
- hsa-miR-20a-5p
- hsa-miR-20b-5p
- hsa-miR-21-5p
- hsa-miR-223-3p
- hsa-miR-23a-3p
- hsa-miR-3143
- hsa-miR-3162-5p
- hsa-miR-3163
- hsa-miR-3609
- hsa-miR-3617-5p
- hsa-miR-373-3p
- hsa-miR-421
- hsa-miR-4262
- hsa-miR-4427
- hsa-miR-4433a-3p
- hsa-miR-4433b-3p
- hsa-miR-4460
- hsa-miR-4464
- hsa-miR-4680-3p
- hsa-miR-4704-5p
- hsa-miR-4727-3p
- hsa-miR-4739
- hsa-miR-4748
- hsa-miR-4756-5p
- hsa-miR-4768-3p
- hsa-miR-4796-3p
- hsa-miR-504-3p
- hsa-miR-5187-3p
- hsa-miR-519a-3p
- hsa-miR-519b-3p
- hsa-miR-519c-3p
- hsa-miR-519d-3p
- hsa-miR-526b-3p
- hsa-miR-543
- hsa-miR-548ah-5p
- hsa-miR-548c-3p
- hsa-miR-615-3p
- hsa-miR-641
- hsa-miR-652-3p
- hsa-miR-6718-5p
- hsa-miR-6760-5p
- hsa-miR-6847-3p
- hsa-miR-6878-5p
- hsa-miR-7-5p
- hsa-miR-744-5p
- hsa-miR-8063
- hsa-miR-877-3p
- hsa-miR-93-5p
